# negative regulation of cell growth

Organism: Homo sapiens
Source: miEAA, miRPathDB GO Biological process mature

microRNAs (30):
hsa-miR-125a-5p, hsa-miR-125b-1-3p, hsa-miR-130a-3p, hsa-miR-145-5p, hsa-miR-146a-5p, hsa-miR-148a-3p, hsa-miR-148b-3p, hsa-miR-153-3p, hsa-miR-155-3p, hsa-miR-15a-5p, hsa-miR-181a-5p, hsa-miR-182-5p, hsa-miR-18a-5p, hsa-miR-199a-5p, hsa-miR-19a-3p, hsa-miR-200a-3p, hsa-miR-205-5p, hsa-miR-206, hsa-miR-21-5p, hsa-miR-215-5p, hsa-miR-22-3p, hsa-miR-27a-5p, hsa-miR-34a-5p, hsa-miR-34c-5p, hsa-miR-422a,
hsa-miR-449a, hsa-miR-451a, hsa-miR-518c-3p, hsa-miR-574-3p, hsa-miR-708-5p
